# MRK-623

Organism: Homo sapiens
Source: Probes & Drugs

Targets (6):
- GABRA1 (gamma-aminobutyric acid type A receptor subunit alpha1): biochemical pActivity 8.85; cellular pActivity 9.07
- GABRA2 (gamma-aminobutyric acid type A receptor subunit alpha2): cellular pActivity 8.41
- GABRA3 (gamma-aminobutyric acid type A receptor subunit alpha3): biochemical pActivity 8.4; cellular pActivity 8.4
- GABRA5 (gamma-aminobutyric acid type A receptor subunit alpha5): biochemical pActivity 9.28; cellular pActivity 9.28
- GABRB3 (gamma-aminobutyric acid type A receptor subunit beta3): biochemical pActivity 8.4; cellular pActivity 8.4
- GABRG2 (gamma-aminobutyric acid type A receptor subunit gamma2): biochemical pActivity 8.4; cellular pActivity 8.4
